# positive regulation of cell growth

Organism: Macaca mulatta
Source: Gene Ontology annotations
Aspect: biological process
Evidence codes: IBA biological aspect of ancestor; IEA electronic annotation; ISS sequence or structural similarity

Any process that activates or increases the frequency, rate, extent or direction of cell growth.

Genes annotated directly (4):
- RPTOR (regulatory associated protein of MTOR complex 1): involved in, IBA; IEA
- HYAL1 (hyaluronidase 1): involved in, IEA; ISS
- HPN (hepsin): involved in, ISS; IEA
- EGFR (epidermal growth factor receptor): involved in, IEA; ISS

Genes annotated directly: involved in, IEA (38):
- ADAM10 (ADAM metallopeptidase domain 10)
- ADAM17 (ADAM metallopeptidase domain 17)
- AKT1 (AKT serine/threonine kinase 1)
- ARMC12 (armadillo repeat containing 12)
- BRAT1 (BRCA1 associated ATM activator 1)
- CDC42 (cell division cycle 42)
- CDKN2AIP (CDKN2A interacting protein)
- CEP43 (centrosomal protein 43)
- CXCL16 (C-X-C motif chemokine ligand 16)
- DDX3X (DEAD-box helicase 3 X-linked)
- DDX49 (DEAD-box helicase 49)
- DERL2 (derlin 2)
- EIF4G1 (eukaryotic translation initiation factor 4 gamma 1)
- EIF4G2 (eukaryotic translation initiation factor 4 gamma 2)
- ERBB2 (erb-b2 receptor tyrosine kinase 2)
- EXOSC2 (exosome component 2)
- EXOSC4 (exosome component 4)
- EXOSC9 (exosome component 9)
- HDGFL2 (HDGF like 2)
- INO80 (INO80 complex ATPase subunit)
- LGI1 (leucine rich glioma inactivated 1)
- MMP14 (matrix metallopeptidase 14)
- NCBP1 (nuclear cap binding protein subunit 1)
- PSMD10 (proteasome 26S subunit, non-ATPase 10)
- SDCBP (syndecan binding protein)
- SFN (stratifin)
- SFRP1 (secreted frizzled related protein 1)
- SFRP2 (secreted frizzled related protein 2)
- SLC44A4 (solute carrier family 44 member 4)
- SPHK1 (sphingosine kinase 1)
- SUPV3L1 (Suv3 like RNA helicase)
- TAF9B (TATA-box binding protein associated factor 9b)
- TEAD1 (TEA domain transcription factor 1)
- TGFB2 (transforming growth factor beta 2)
- TGFBR1 (transforming growth factor beta receptor 1)
- TRIM32 (tripartite motif containing 32)
- YAP1 (Yes1 associated transcriptional regulator)
- ZNF639 (zinc finger protein 639)

Further genes annotated to more specific terms (39):
- BDNF (brain derived neurotrophic factor)
- BMPR2 (bone morphogenetic protein receptor type 2)
- CDH2 (cadherin 2)
- CPNE5 (copine 5)
- CPNE6 (copine 6)
- CPNE9 (copine family member 9)
- DSCAM (DS cell adhesion molecule)
- EDN1 (endothelin 1)
- GOLGA4 (golgin A4)
- IGF1 (insulin like growth factor 1)
- ISLR (immunoglobulin superfamily containing leucine rich repeat)
- ISLR2 (immunoglobulin superfamily containing leucine rich repeat 2)
- ITSN2 (intersectin 2)
- JUP (junction plakoglobin)
- MAP3K13 (mitogen-activated protein kinase kinase kinase 13)
- MEGF8 (multiple EGF like domains 8)
- MUL1 (mitochondrial E3 ubiquitin protein ligase 1)
- NEDD4L (NEDD4 like E3 ubiquitin protein ligase)
- PLAA (phospholipase A2 activating protein)
- POU4F2 (POU class 4 homeobox 2)
- PRKN (parkin RBR E3 ubiquitin protein ligase)
- RASAL1 (RAS protein activator like 1)
- RIMS1 (regulating synaptic membrane exocytosis 1)
- RIMS2 (regulating synaptic membrane exocytosis 2)
- SEMA4D (semaphorin 4D)
- SEMA7A (semaphorin 7A)
- SMAD7 (SMAD family member 7)
- SMURF1 (SMAD specific E3 ubiquitin protein ligase 1)
- SYT1 (synaptotagmin 1)
- SYT17 (synaptotagmin 17)
- SYT2 (synaptotagmin 2)
- SYT3 (synaptotagmin 3)
- SYT4 (synaptotagmin 4)
- TLR9 (toll like receptor 9)
- TRPV2 (transient receptor potential cation channel subfamily V member 2)
- UNC13A (unc-13 homolog A)
- VEGFA (vascular endothelial growth factor A)
- VIM (vimentin)
- ZFYVE27 (zinc finger FYVE-type containing 27)

Identifier: GO:0030307
Synonyms: up regulation of cell growth; up-regulation of cell growth; upregulation of cell growth
Parent terms: is a regulation of cell growth; is a positive regulation of growth; is a positive regulation of cellular process
Regulates: positively regulates cell growth
Child terms with annotated genes: positive regulation of axon extension (16); positive regulation of collateral sprouting (2); positive regulation of cell growth involved in cardiac muscle cell development (2); positive regulation of chondrocyte hypertrophy (1); positive regulation of dendrite extension (18)
